# Rab3a

Organism: Mus musculus
Source: miEAA, NPInter mature

microRNAs (4):
mmu-miR-682, mmu-miR-24-3p, mmu-miR-6369, mmu-miR-542-3p
